Disease: Pulmonary Surfactant Metabolism Dysfunction 2
Species: Homo sapiens
Database: Rat Genome Database disease ontology annotations
Identifier: DOID:9005976
Synonyms: congenital pulmonary alveolar proteinosis 2; desquamative interstitial pneumonitis due to surfactant protein C deficiency; Interstitial Lung Disease Due To Surfactant Protein C Deficiency; SFTPC-related disorder; SMDP2
Parent terms: is a interstitial lung disease; is a Congenital Pulmonary Alveolar Proteinosis
Evidence codes: EXP inferred from experiment; IAGP association of genotype and phenotype

Genes annotated directly (2):
- SFTPC (surfactant protein C): EXP from CTD; IAGP from ClinVar; IAGP from OMIM; 13 more
- USH2A (usherin): IAGP from ClinVar PMID:10729113
